Gene list: frontotemporal dementia
Species: Homo sapiens
Database: Harmonizome dataset DISEASES Text-mining Gene-Disease Association Evidence Scores
Description: A basal ganglia disease characterized by progressive neuronal loss predominantly involving the frontal and/or temporal lobes of the brain resulting in a gradual and progressive decline in behavior or language. (Human Disease Ontology, DOID_9255)
Set type: disease
Association: gene-disease associations from automated text-mining of biomedical literature
Measurement: association by text-mining

Genes (239):
GRN, TARDBP, MAPT, C9orf72, VCP, FUS, CHMP2B, TMEM106B, UBQLN2, CBS, ADAMTS2, PSEN1, YWHAQ, SQSTM1, SORT1, APOE, SEMA3A, PSEN2, HNRNPA1, TAF15, IFT74, TREM2, ATXN2, RUNDC3A, HNRNPDL,
HNRNPC, DCTN1, SMUG1, TNPO1, UNC13A, TRA2B, INA, LY6G6F, LY6G6D, SIGMAR1, NPLOC4, PCSK1N, NEFH, MOB3B, RRM2, SMCR8, TMEM106A, KANSL1, APP, BCHE, CDK5, SLC25A39, ADARB2, CSTB, ACHE,
RBM45, WNT2, TMEM40, OPTN, DCP1B, TPRKB, HNRNPA2B1, VGF, CHCHD10, KIF24, AGRN, MAP4, PRNP, IFNK, RBM43, PCBP3, HDAC6, UBXN6, UBAP2, MAP2, LRRK2, SRSF9, SORL1, TNFRSF11A, HNRNPA3,
EWSR1, ATXN3, SRSF11, DNAH8, OTUB2, SPAG8, TAGLN3, ADNP, STX12, WASHC5, ERMP1, PHF1, UBQLN1, WDFY1, COLQ, CCDC62, MOBP, NEFM, EFHD2, NOTUM, PCBP2, SRP54, ATP6V0D2, PFN1, SPPL2C,
DNALI1, SRSF1, ABLIM1, RMDN3, PRMT8, PTPA, NDUFB6, MAP6, FAF2, SORCS2, SNCA, SPPL2A, CRYAB, UBB, HTT, H1-4, SLC6A6, SORCS3, SOD2, DCUN1D1, VGLL3, ADGRB3, SPPL2B, FZD2, FNIP2,
UBAP1, INCA1, CHMP5, LAMP1, SP4, FNIP1, UBA52, NMNAT3, FNDC3A, CST3, MAP1B, TTBK1, NMNAT2, PLIN4, TIAL1, UBN1, ZNF699, PRKAR1B, CSNK1D, NMB, PABPC1, GSK3B, MPEG1, ETF1, RRM1,
UBE2E3, RD3, TYROBP, KPNB1, TOMM40, SYP, EPHA6, NTNG1, DUSP12, DUSP8, TBC1D24, GRID2, ATG7, RSPO2, SGSH, ATP13A2, TBC1D1, ALG10, SMN2, GNE, MAP3K14, TIA1, CASP3, NTNG2, DNAJC6,
NUB1, SEPTIN11, ELP3, STAU1, SLC30A3, SCG5, BDNF, PRMT3, MATR3, CRABP2, CCNF, TFEB, GIGYF2, SNX9, TWNK, KIN, PRKN, MADD, GZMM, SCG3, LGALS4, ATG5, MAPK13, UNC119, MAP1A,
TTBK2, DROSHA, CRHR1, SRSF2, MAPK1IP1L, PLA2G6, HCRT, DPYSL3, H1-2, RXRG, NOTCH3, SIM1, CYP27A1, UBC, ANG, NDUFB11, PIN1, CDK5R1, CSN1S1, RAB3GAP1, RPS27A, CSF1R, RAB38, C1orf174, ANXA2,
CNBP, MSI1, CA4, YBX2, ACE, KLK6, PHF6, NOTCH4, A2M, FOXO3, NUCLEOLIN, RELN, CRMP1, HTRA2
